Organism: Mus musculus
Source: Mouse Genome Informatics, Mammalian Phenotype annotations of single-gene genotypes

Genes whose perturbation gives this phenotype (11):
- Hcst (hematopoietic cell signal transducer): Hcst<tm1.1Cln>/Hcst<tm1.1Cln> PMID:15878887
- Il5 (interleukin 5): Il5<tm1Kopf>/Il5<tm1Kopf> PMID:11058459
- Plac1 (placental specific protein 1): Plac1<tm1(KOMP)Vlcg>/Plac1<+> PMID:22729990
- Rtl1 (retrotransposon Gaglike 1): Rtl1<tm1Fuis>/Rtl1<+> PMID:18176565
- Nrk (Nik related kinase): Nrk<tm1Mkom>/Nrk<tm1Mkom> PMID:21715335; Nrk<tm1Mkom>/Y PMID:21715335
- Grb10 (growth factor receptor bound protein 10): Grb10<Gt(Betageo)1Ward>/Grb10<Gt(Betageo)1Ward> PMID:12829789; Grb10<Gt(Betageo)1Ward>/Grb10<+> PMID:12829789
- Igf2r (insulin-like growth factor 2 receptor): Igf2r<tm1.1Rlj>/Igf2r<+> PMID:12507915; Igf2r<tm2Arge>/Igf2r<+> PMID:8806828; Igf2r<tm1Arge>/Igf2r<+> PMID:8806828; 2 more
- Pdgfra (platelet derived growth factor receptor, alpha polypeptide): Pdgfra<tm9(Pdgfra/Fgfr1)Sor>/Pdgfra<+> PMID:12748302
- Cdkn1c (cyclin dependent kinase inhibitor 1C): Cdkn1c<tm1Kat>/Cdkn1c<tm1Kat> PMID:11044465
- Tyrobp (TYRO protein tyrosine kinase binding protein): Tyrobp<tm1.1Viv>/Tyrobp<tm1.1Viv> PMID:15878887
- Lepr (leptin receptor): Lepr<db>/Lepr<+> PMID:25353183

Further genes annotated to more specific terms (10):
- Esx1 (extraembryonic, spermatogenesis, homeobox 1)
- Ghr (growth hormone receptor)
- Gpc3 (glypican 3)
- H19 (H19, imprinted maternally expressed transcript)
- Hdac8 (histone deacetylase 8)
- Igf2 (insulin-like growth factor 2)
- Minute (minute imprinted gene in the Igf2 region)
- Mir127 (microRNA 127)
- Nipbl (NIPBL cohesin loading factor)
- Phlda2 (pleckstrin homology like domain, family A, member 2)

Phenotype: enlarged placenta
increased size of the size or shape of the organ of metabolic interchange between fetus and mother
Identifier: MP:0004260
Synonyms: increased size of placenta; placentomegaly
Parent terms: is a abnormal placenta size
Child terms with annotated genes: increased placenta weight (15)
